GNE-131
Homo sapiens, DGIdb

Targets (5):
- SCN1A (sodium voltage-gated channel alpha subunit 1): inhibitor; GuideToPharmacology
- SCN2A (sodium voltage-gated channel alpha subunit 2): inhibitor; GuideToPharmacology
- SCN5A (sodium voltage-gated channel alpha subunit 5): inhibitor; GuideToPharmacology
- SCN8A (sodium voltage-gated channel alpha subunit 8): inhibitor; GuideToPharmacology
- SCN9A (sodium voltage-gated channel alpha subunit 9): inhibitor; GuideToPharmacology
